# deoxyribonucleotide biosynthetic process (GO:0009263)

Organism: Homo sapiens
Source: miEAA, GO Annotations indirect mature

microRNAs (111):
- hsa-miR-423-5p
- hsa-miR-6778-3p
- hsa-miR-4710
- hsa-miR-3064-5p
- hsa-miR-494-5p
- hsa-miR-582-5p
- hsa-miR-5006-5p
- hsa-let-7d-5p
- hsa-miR-8068
- hsa-miR-323b-5p
- hsa-miR-4768-3p
- hsa-miR-6795-3p
- hsa-miR-106b-5p
- hsa-miR-106a-5p
- hsa-miR-33a-3p
- hsa-miR-4802-5p
- hsa-miR-6807-5p
- hsa-miR-3184-5p
- hsa-miR-202-3p
- hsa-miR-6127
- hsa-miR-6887-3p
- hsa-miR-6826-3p
- hsa-miR-342-3p
- hsa-miR-4739
- hsa-let-7a-5p
- hsa-miR-30a-5p
- hsa-miR-4500
- hsa-let-7c-5p
- hsa-miR-3169
- hsa-miR-6851-5p
- hsa-miR-664a-5p
- hsa-miR-6785-5p
- hsa-miR-155-5p
- hsa-miR-30e-5p
- hsa-miR-30c-5p
- hsa-miR-4794
- hsa-miR-6888-5p
- hsa-miR-1321
- hsa-miR-6831-5p
- hsa-miR-1294
- hsa-let-7g-5p
- hsa-miR-526b-3p
- hsa-miR-26a-5p
- hsa-miR-484
- hsa-miR-92a-3p
- hsa-miR-4668-3p
- hsa-miR-3927-3p
- hsa-miR-302f
- hsa-miR-30b-5p
- hsa-miR-8082
- hsa-miR-6133
- hsa-miR-425-5p
- hsa-miR-4520-5p
- hsa-miR-519d-3p
- hsa-miR-6883-5p
- hsa-miR-193b-3p
- hsa-miR-149-5p
- hsa-let-7b-5p
- hsa-miR-186-5p
- hsa-miR-24-3p
- hsa-miR-7855-5p
- hsa-miR-17-5p
- hsa-miR-219b-3p
- hsa-miR-20a-5p
- hsa-miR-93-5p
- hsa-miR-4534
- hsa-miR-6840-3p
- hsa-let-7i-5p
- hsa-miR-149-3p
- hsa-miR-665
- hsa-miR-548ah-5p
- hsa-miR-6768-5p
- hsa-miR-1-3p
- hsa-miR-6873-5p
- hsa-miR-4515
- hsa-miR-4510
- hsa-miR-6863
- hsa-miR-3689d
- hsa-miR-3609
- hsa-miR-4316
- hsa-miR-4328
- hsa-miR-7843-3p
- hsa-miR-655-5p
- hsa-miR-4458
- hsa-miR-127-5p
- hsa-miR-142-3p
- hsa-miR-30d-5p
- hsa-miR-4728-5p
- hsa-miR-101-3p
- hsa-miR-100-5p
- hsa-miR-4755-3p
- hsa-miR-6083
- hsa-miR-2276-5p
- hsa-miR-20b-5p
- hsa-miR-98-5p
- hsa-miR-6129
- hsa-miR-34a-5p
- hsa-let-7f-5p
- hsa-miR-4756-5p
- hsa-miR-6130
- hsa-miR-211-5p
- hsa-miR-6504-5p
- hsa-miR-4672
- hsa-miR-3529-5p
- hsa-miR-4700-3p
- hsa-let-7e-5p
- hsa-miR-877-3p
- hsa-miR-379-5p
- hsa-miR-192-5p
- hsa-miR-410-5p
- hsa-miR-4796-3p
